Organism: Xenopus tropicalis
Source: Gene Ontology annotations
Aspect: biological process
Evidence codes: IBA biological aspect of ancestor

Genes annotated directly (1):
- jag1 (jagged 1): involved in, IBA

Further genes annotated to more specific terms (1):
tfap2b

GO term: aorta development
The progression of the aorta over time, from its initial formation to the mature structure. An aorta is an artery that carries blood from the heart to other parts of the body.
Identifier: GO:0035904
Parent terms: is a artery development
Child terms with annotated genes: aorta morphogenesis (1)
